Organism: Nakaseomyces glabratus CBS 138
Source: Candida Genome Database phenotype annotations

Genes whose perturbation gives this phenotype (4):
- GCN5 (histone acetyltransferase GCN5): null, haploid, classical genetics, YPD agar at 37 deg PMID:36715154
- UBP10 (ubiquitin-specific protease UBP10): null, haploid, classical genetics, on agar PMID:41481127
- ADA3: null, haploid, classical genetics, YPD agar at 37 deg PMID:36715154
- ADA2 (chromatin-binding transcription regulator ADA2): null, haploid, classical genetics, YPD agar at 37 deg PMID:36715154

Phenotype: invasive growth: increased
Penetration of cells into a solid substrate during filamentous growth.
